# TG(20:3(5Z,8Z,11Z)/24:1(15Z)/22:1(13Z))

Organism: Homo sapiens
Source: Harmonizome dataset HMDB Metabolites of Enzymes
Set type: metabolite
Association: protein-metabolite associations by manual literature curation
Measurement: association by literature curation

Genes (34):
APOA1, APOA4, APOA5, APOB, APOC3, APOE, CD36, CEL, CES1, CETP, CPT1A, CPT1B, CPT2, DGAT1, DGAT2, LIPA, LIPC, LIPE, LIPF, LIPG, LPL, MGLL, MOGAT1, MOGAT2, MOGAT3,
MTTP, P4HB, PLB1, PNLIP, PNLIPRP1, PNLIPRP2, PNPLA3, PNPLA4, SLC27A1

Link: http://www.hmdb.ca/metabolites/HMDB51122
